Organism: Homo sapiens
Source: Gene Ontology annotations
Aspect: biological process
Evidence codes: IEA electronic annotation

Genes annotated directly (1):
- PAOX (polyamine oxidase): involved in, IEA

GO term: intracellular polyamine homeostasis
A homeostatic process involved in the maintenance of a steady state level of polyamine within a cell.
Identifier: GO:0010509
Parent terms: is a intracellular chemical homeostasis
